# hsa-miR-130a

Organism: Homo sapiens
Source: Harmonizome dataset TargetScan Predicted Conserved microRNA Targets
Set type: microRNA
Association: target gene-microRNA associations predicted using conserved miRNA seed sequences
Measurement: association by computational motif search

Genes (892):
SECISBP2L MBD2 SLC6A6 TSC1 PSAP LY75 MTMR10 LGALSL MPHOSPH9 SH3D19 RTCA RAI2 PRKAA2 USP13 MDM4 SLAIN1 SYBU SERINC3 ACBD5 DSEL PTPRG FRZB MET KCNA4 SLMAP
ST18 HPRT1 UNC13A GAREM1 LCORL CYP2U1 RAB5A CLIP1 ADCY1 LCOR MMGT1 IGSF3 OTUD3 UBXN2B UBE2D2 EIF5A2 PRUNE2 ENPP5 PAN3 GJA1 SEL1L3 TOGARAM1 PPARG RBM17 PURG
ULK2 SNX2 ZIC5 ADAM12 SMARCD2 WNK1 UBE3B PIP4P2 NPNT FOSL1 ZNF800 CBFB RASA1 DYNLL2 TP53INP1 TSHZ1 NSD3 ABCE1 CALM2 TET3 VPS13D SBF2 ZNF711 BMPR2 SLC2A4RG
CLCN5 ATG16L1 CD69 MIGA1 FBXO48 TRIM2 ESCO2 RPRD1A PDIK1L PMEPA1 NUP133 SDR42E1 LRRK2 DDX6 TARDBP ZCCHC14 DENND1A LDLRAD4 ACVR1 STK33 CCT6A CDV3 LRP8 SPART FNBP1
ACSL4 ATXN1 JARID2 CHST1 TMEM250 RNF103-CHMP3 CHMP3 MID1IP1 LONRF1 STIM2 EDA NPAT FSTL5 PHF14 IRF1 FBXO9 PPP2R1B KLHL3 THOP1 RUNX3 BTG1 ZNF3 HOXA3 NRBF2 JAKMIP1
BPTF TBC1D8 ARHGEF4 MED12L NCOA1 PHF3 SPHK2 MB21D2 CCDC126 ZBTB18 ABRAXAS2 NABP1 NALF2 ZNF609 DYNC1LI2 EREG ERP44 SPEN TRIM37 FOXF2 LCLAT1 CCNY RRAGD CDADC1 ARHGAP12
BMP3 HS3ST5 USP28 IER3IP1 ANKIB1 LRP12 CSMD1 HSPA8 SOS2 DPYSL2 TMEM170B TGFBR2 TRPC3 KIF13A PLEKHF2 RBM25 BTBD7 SNAP25 IMPDH1 KMT2C EBF3 EOGT SLC44A1 HBS1L ZBTB40
WNT2B SMOC2 FRMD6 AKAP1 WDR20 EPHA10 FAM107B TRERF1 BRWD1 RAPGEF4 FZD6 HIVEP2 CEP170 DOCK3 BAG5 NCKAP5 ELK3 SKIDA1 ARHGAP1 CLCN6 PGM2L1 ADAMTS18 MAT2B CDK2AP2 ADARB2
PTPN14 PEX5L MAP3K13 NPEPL1 ACSL1 GDA RTN1 CRACD NUDT10 MSMO1 ROBO2 FYCO1 ST8SIA3 DNAJC16 ST8SIA5 MYBL1 ADGRB3 KLHDC8A BTBD3 ZFYVE9 CASD1 CAMSAP2 LDAF1 PHAF1 SPOPL
NIPA1 CHMP4B RACGAP1 SNAPIN AGO4 FAM43A POU6F1 SGTB SPOCK1 ZNF217 ITPRIPL2 SOX4 INHBB TSC22D1 STIMATE LDLR UCP3 CAPRIN2 TMEM63B ZPLD1 AAK1 MIER1 FIBIN ABHD3 BTF3L4
VGLL4 PCDH15 ARL6IP1 SASH1 SLC39A10 RNF216 B4GALT5 TENT5B RPA2 NRP2 SMOC1 PAK6 UBAP2L TFCP2L1 PXDN IGF1 WNT10A PHAX HOXC8 SMAD5 TNF ARAP2 CYB5R4 PPP1R15B POU4F1
WDFY3 KLHL20 CD2AP ZFYVE26 TOM1L1 TOM1L2 CRISPLD1 RELCH NR3C2 INSIG1 SMCR8 MDFIC RFX7 PRKD3 STXBP5L UBFD1 RAP2C WDR47 ASXL2 CCDC6 CAMTA1 ZEB2 RNF38 BCL2L11 LRRTM2
MFSD6 PLCL2 CEP55 ATP6V1B2 GRB10 FXR1 SIK1 TFDP2 THSD7A MLLT6 PTPN4 ZNF275 ENPP6 SAR1B JADE1 CHIC1 PRKAA1 PIKFYVE NAP1L3 MBD4 PDGFRA BAHD1 QKI APPL1 SESTD1
E2F7 NME7 SRSF7 MAP3K20 LRP2 CHD5 MACIR NRP1 EGR3 CHRM2 HECA MTMR9 PCYOX1 CDS1 IKZF4 PIGA PPP6R2 NEUROG1 ACBD3 ABCA1 TAFA1 CENPO TES SHC3 COX7A2L
UXS1 ZDHHC23 APCDD1 ARID4B SLC25A32 SLC24A3 PLAA CYLD HABP4 MTMR6 IL6ST MAFB NHLH2 CPEB3 PHF12 RNF145 LYSMD3 FBXW11 PSD SLC35D1 DLG5 WNT1 NDEL1 EPC2 FBXO28
ERBB3 MEOX2 SNX5 MECP2 TBXAS1 PTGES3 RAB34 NAA50 LRIG1 TSPAN18 ARFIP1 MTCL1 S1PR1 GMFB SNIP1 PRICKLE2 YTHDF2 FAXC FAM234A TMEM50B SULF1 VPS37A DENND4C NCKIPSD RBM20
TAF4 TP63 SOCS6 SLC13A2 HOXD1 NAA30 CHST11 TNRC6A HEG1 CALB1 EMX2 STC1 SYT6 NBEA CCDC88A TGFA HOXB3 ESR1 DLL1 USP33 RASD1 FERMT2 SLC25A44 RALGAPA2 MBNL1
GPATCH8 LMTK2 TNRC6B ZFPM2 TNFRSF1B DCP2 POU3F2 FASTK ACVR1C PHACTR2 EGLN3 LNPEP HBP1 DIP2A SAMTOR CXCL12 NPTN ITPR1 NEXMIF MAST2 FAM78A GAP43 TMEM9B CIT PHF20
NRSN1 MAP3K12 MAPK10 MLLT10 KIAA0319L CEP120 FAM222A BLCAP USP6 MAP3K9 ATG14 MIGA2 ATP1A2 VAV2 SKP1 CEBPE UBE2D1 PRKACB ATP13A3 PLPBP CNIH1 ARX MED15 CNOT7 CLTC
NEDD4L TAF4B NPTX1 DGKE ERBIN KIAA1191 NOCT DEDD SLC25A12 USP48 SFMBT1 DCAF8 ARHGEF26 TMOD1 NEK9 TANC1 ALG13 RNF180 FZD3 PRR15 RPS6KA2 SLC24A2 VCF1 CSNK1G1 VGLL3
PRNP EPS15 SLC12A5 RBM33 EFR3A CMPK1 AKIRIN2 TENT2 DNAJC3 TMEM167B NHSL1 VCPIP1 AKAP7 ENDOD1 DCBLD2 EIF4E3 MAPK1 LRP1B LDLRAD3 SPATA2 HOMER1 PCGF5 BHLHE41 DLC1 GMNC
FMR1 CPEB1 SMIM13 ENPP4 CHRNB2 PTP4A1 EFNB2 TTYH3 ING1 PCNX1 MARK3 PPFIA2 PIK3C2A PELI1 USP47 TESK2 RASGEF1A NHS SETD7 HES1 RMND5A BAZ1A LRP4 MPPED2 KLF13
OSBPL6 PITPNM2 PI4KA KIAA1210 KATNBL1 CDKN1A STARD13 NCOA3 KMT5B PDE7B WASL RNF2 DEPDC1 MEX3D AGFG1 PDK1 COL6A3 HECTD1 STAT3 TIMP2 MAP4 ZNF148 STX12 SPIRE1 IGFBP5
ADGRF5 TGFBR1 ADAMTS19 NEUROD1 ITPKB EDN1 CCDC71L DICER1 KDM2A RAB1A CREB5 PNRC1 ARFGEF1 USP8 FBXO10 AR QSER1 STK4 G3BP2 PDE5A MYT1 BHLHE40 ZBTB7B DCUN1D4 PIP4P1
STX6 SLC10A3 GOLT1B PCYT1B LYSMD2 CSF1 MYB ARHGAP24 NOL4 HLF CCSER2 NIPA2 SOX21 TMCC1 EPHB4 TOB2 PPP6R1 SYNM TBPL1 SPRED1 BIRC6 PANK3 RASSF3 SOX5 TACC1
TXNIP ZEB1 CAV2 BMPR1B BBX MAPRE3 INO80 ARRDC3 GPT2 RBSN E2F2 NEURL1B SPTY2D1 GPR158 RALGPS1 ATG2B WDR1 CNOT6 KCNH8 SMAD4 REEP1 MAML3 SZRD1 GPBP1 CNOT2
KIT PRR14L HOXA5 CDK19 AFF3 ANKRD12 SRSF2 KBTBD8 EXOC5 RTKN MAPRE1 ZFP91 SAMD8 KLF11 RO60 RXFP2 JMY DENND10 HECW2 USP32 NAV2 MIB1 ZFC3H1 GPCPD1 GCC2
MYO1D PRKAB1 TRIM3 PXYLP1 JCAD PTEN GGA1 SIPA1L2 OTX2 GRIK2 PAX6 MTMR12 RND2 ITGA11 NDRG2 PTPRD ZCCHC24 PLLP FNDC4 ZDHHC7 LPGAT1 N4BP1 FAM13A AGO1 SYT10
SCARA3 ARL4A KIAA1217 TSPAN3 KLF3 PTPRM PPP1R9A RLIM SOCS5 ERC1 CUL3 TGOLN2 PFKFB3 LMLN ROCK2 STX7 TBL1XR1 PIK3IP1 ATG4D FOXP1 WDR7 TSPYL2 ATP11A TSPOAP1 UBN2
CLOCK RAB5B PTGFRN RALBP1 ADCY2 MLEC SUV39H1 FUT9 HOOK3 ZFAND5 ANKRD52 ENAH SNPH MAP7 ERBB4 CTIF GABRB2 RAB9B MAGI1 CCND3 SLC9A2 LRCH1 SIX4 MYO10 ZMAT3
SNX27 ZBTB4 ITGA4 ITPK1 TGFB2 MOB3B NRARP MAP3K14 DNAL1 ZNF652 MBNL3 SUB1 CREB1 LIMD2 ZC3H12C RIMKLA MYT1L RAB14 GATAD2B CPEB2 TNRC6C VSIG10 CNR1 DIP2C AGPAT3
KMT2A ZDHHC2 BACH2 ANKRD13C TBC1D12 ZNF282 TPP1 RIMBP2 SLF2 ATP2B2 CPEB4 ZNF784 PIANP ARHGEF12 ZNF704 SCML4 OCRL LIN28A LRCH2 COL19A1 DNM2 TMEM151B GGA2 FAM20B DLG2
KCNJ10 SHANK2 NFIA COG5 NFIB HCFC2 SBNO1 SYNCRIP RASAL1 PDE4D BCAT1 S1PR2 PRR5L LARP4B USP46 MAF MXD1 EPB41L1 SLC2A1 UBE2W ANKRD28 ITGB8 EPHA7 PTPRJ MAP4K4
FAM53B SP1 ZNRF3 ATP2B3 VPS37B RBFOX2 TCF4 UHMK1 RASSF2 BRWD3 VANGL1 DELE1 PXMP4 MTF1 FAT3 KCNK10 SCML2 RUNX1T1 RNF41 RNPEPL1 MDGA2 CC2D1B CANX MAML1 KDM7A
NUS1 ZNF518A MAFG CHST15 SH3PXD2A KLHL28 PAFAH1B1 MAP1B GRK3 CNOT6L KLHL15 PTGR3 XPO4 TENM1 ATXN7L1 MIER3 TEX261 SCRT1 TANC2 XIAP TRPS1 ETNK1 SYT2 TAOK1 RFT1
VAPA WNK3 ELL ZBTB44 ARHGAP35 TNPO1 CDC73 PPARGC1B KCNN3 LRP6 SERBP1 ARID5B FMNL3 PPARGC1A ATRN NACC2 ARK2C

Link: http://www.targetscan.org/cgi-bin/targetscan/vert_70/targetscan.cgi?mirg=hsa-miR-130a
